Organism: Homo sapiens
Source: Harmonizome dataset TISSUES Text-mining Tissue Protein Expression Evidence Scores
Set type: tissue
Association: protein-tissue associations from automated text-mining of biomedical literature
Measurement: association by text-mining

Genes (1650):
INS, POMC, ESR1, GNRH1, GCG, KLK3, ERBB2, CD4, ALB, PRL, TP53, GOT2, GOT1, TG, SST, IGF1, ALPG, ALPP, ALPL, TRH, PGR, AR, BRCA1, CRH, CYP2B6,
PTH, AFP, DECR1, GSTA1, GSTA2, CAT, GSTA4, GSTA3, AKT1, TNF, SOD2, LEP, EGFR, GPX1, GPX4, GPX5, CYP2E1, GGT1, CASP3, CD86, BRCA2, FOS, CYP1A2, NGF, TGFB1,
CCND1, CYP3A4, CYP1A1, GHRH, NR3C1, CDH1, IL6, PPIG, CALCA, HSD3B1, GCK, BAX, IL1B, NPY, F2, CD40, TPO, CCK, CSN1S1, PCNA, HRAS, TF, ACP3, NPS, CHGA,
GAST, CD80, UGT1A1, INSR, SHBG, SMUG1, JUN, STAT3, CD83, PPARG, UGT1A9, PPARA, AVP, FTH1, RET, UGT1A4, FTL, DNAH8, CD44, UGT1A5, IFNA1, PTEN, CD79A, CYP2D6, CYB5A,
APOB, UGT1A8, FASN, UGT1A10, IL2, UGT1A7, GSR, AHR, ESR2, TH, KRAS, CYP2D7, CYP2C9, CYP7A1, PYGM, TSHR, G6PD, MTOR, SREBF1, FOXP3, PYGL, PYGB, POR, CD34, G6PC1,
UGT1A3, CSF2, MEN1, PPY, PKM, SULT2A1, REN, VIP, FN1, IGFBP3, MMP2, GRP, STAR, HLA-B, MMP9, GGT2P, CYP21A2, GHRL, HNF1A, PTGS2, TLR4, FSHR, TTR, PKLR, IAPP,
TAT, AMH, CCR7, GAL, SLC35A2, NR1H4, SRC, SERPINA7, FOXM1, BCL2L1, CYP2C19, CDKN1A, ICAM1, HAMP, PARP1, CTSD, GH1, FASLG, BIRC5, CALM2, CALM1, CALM3, LDLR, VEGFA, CYP2A6,
CRP, TDO2, NRAS, ZNF135, UGT1A6, ADCY2, CDKN2A, HMGCR, CD209, SRY, HCRT, IRS1, CP, GLB1, MUC1, CD40LG, HSPA4, SLC2A2, APOE, LEPR, IL4, APOA1, ODC1, KRT7, ABCB1,
RNASEH2A, MGAM, ENO2, THY1, DNTT, ANXA5, CASP8, LPA, NR1I3, IL10, TNFSF10, TLR9, NR5A1, MET, GHR, CYP11B2, PLAU, HNF4A, SYP, KRT19, HFE, ADCYAP1, DBH, LPL, CD68,
TAC1, ABCB11, IGF2, TIMP1, HK1, GUSB, PNMT, IGFBP1, PLG, PLA2G1B, CREB1, GSTM2, GSTP1, CDK2, OTC, HBE1, SCD, IGF1R, DHFR, HMOX1, ABCA1, TLR2, SCARB1, BCL6, TSPO,
PRLR, ACTG1, CTSB, NTS, VEGFC, CD5, CYP2C8, BCHE, BCL2, NCAM1, ACTB, THRB, CDK4, KRT20, HSD17B6, HIF1A, ACE, CTLA4, FGF2, NT5E, ABCC8, SLC5A5, ABCC2, CASP9, DPP4,
IL1A, CORT, HPGDS, NOTCH1, TSHB, NR1I2, GAD2, FOLH1, IRS2, NR0B1, GAPDH, PER2, NQO1, NKX2-1, SLCO1B1, KRT5, ITGAM, ERBB3, PC, PDYN, INHA, VDR, TLR7, CASR, MYD88,
JAK2, SORD, TXNRD2, TRAC, HLA-A, KRT8, FGF1, HPR, FST, PAX8, LHCGR, CSN2, AGRP, AANAT, FBP1, HSP90AA1, MAPK8, CCL21, F8, PDPN, SERPINA6, B3GAT2, HP, CYP1B1, SLC10A1,
FDX1, HBA2, CCR5, HLA-C, ABCG2, CD276, EPHX1, SREBF2, KRT18, HBA1, SCN10A, GNRHR, MDM2, CYP19A1, ABCB4, STAT1, KCNJ11, PENK, GIP, CDKN1B, PTHLH, PGF, PAH, RB1, AOX1,
CXCL12, LYZ, CYP11B1, ACHE, H3-3B, H3-3A, FOXO1, H3-7, CCL2, MPO, NPPA, ASGR1, LGALS3, THRA, TFRC, TLR3, ZHX2, ABCC3, ASGR2, MTTP, TERT, ACLY, UCP2, CXCL10, MDH2,
PFKM, CD69, CCL19, MDH1, SOCS3, TMPRSS2, GDF9, TXN, UGT2B7, CRHR1, IFNA2, GLUL, CCNB1, HSD17B1P1, SMAD4, CD19, F3, AGT, ITGA2, NFKBIA, CTSS, WT1, KNG1, AKR1B1, ATM,
SERPINC1, IDO1, AGXT, TYMS, HDAC9, FLT3, IGFBP2, MAOA, PTPN11, GCGR, SELL, SMAD2, NR3C2, CYP17A1, SIRT1, RASSF1, PIK3CA, SSTR2, SLC2A1, SULT1A1, NFIB, GNAS, APP, LALBA, FLT1,
AIRE, IDH2, SOX9, TIMP2, SLCO1B3, HSD11B1, NFIC, CD1C, CD24, LCK, GJA1, MKI67, HNF1B, MRC1, MYC, NFIX, TNFRSF1A, NFIA, PYY, COMT, GHSR, SMAD3, MAOB, EIF2AK3, BCL2L11,
ATP7B, CSH2, LTF, CTNNB1, TOP1, RPS6KB1, ICAM3, NR0B2, GLP1R, PRF1, CFTR, LAP3, EGR1, XIAP, STK11, IL2RA, CDH2, FOXL2, SERPINE1, CRYZ, RAC1, CSH1, MLANA, ERBB4, THRSP,
CD1D, RAC3, GSS, MAPK3, DNMT3B, CD6, MC4R, CD38, HMGB1, MLXIPL, ALAS1, CAV1, CCKAR, RAG2, LY75, CPT1A, NEUROG3, MAGEA3, IFNL3, CCL4, INSL3, CARTPT, ATP7A, PLAT, PTPN12,
XDH, CARD17P, SDS, MC2R, HSD11B2, PNLIP, FADS2, DMRT1, PTPRD, FURIN, HDC, PROM1, DIO2, MMP7, HGF, PFKFB3, RXRA, EDN1, ACOX1, CTSL, CCL3, PNPLA3, B2M, ALDH2, CCKBR,
MNX1, SPINK1, CDK1, OSTC, PROP1, NOS3, AREG, TGFBR2, PTPRC, PTPN3, ASS1, ITGAE, AOC3, B3GAT1, SELENOS, CD36, CES1, GRB2, CREM, FOXA2, SPP1, VCAM1, COG2, OXT, FECH,
DPYD, SERPINB1, ELANE, MMP1, SSTR5, CXCR3, CLOCK, CEL, DCT, LCAT, SDHB, GZMB, SERPINA1, ABCG1, NFE2L2, BMP15, ARSH, NME2, LDHA, CNR1, EZH2, FGF21, PER1, PTCH1, BGLAP,
CXCL8, EPHX2, ASMT, TYR, SULT1E1, CD81, CCND2, VWF, FGFR2, DDIT3, PIP, CRY1, MIR21, GHRHR, CPE, RETN, RGN, CHGB, BECN1, KRT14, XBP1, KLK2, HMX1, NMU, FOXA1,
CDC42, ALAD, SCARB2, PTPA, PDX1, DNMT1, ABCC4, FUT4, SCG2, GPC3, NEUROD1, EPCAM, NPR1, SP1, APOC3, H2AX, GUCY2C, RAD51, CCN2, KISS1R, ADM, OPRM1, MLH1, OXTR, HPX,
STAT5B, SSTR1, ALK, CXCR4, BDNF, KITLG, CLEC4C, HSPD1, CETP, SLC16A2, CALR, STAT5A, NR5A2, ATP4A, LPO, ADA, ATP12A, MGAT5, NR1H3, AMACR, PTPN1, NCOA1, PAX4, UGT2B4, RPS6,
FGFR1, ACACA, FSCN1, TYMP, MBP, GK, TPH1, DDC, PRSS1, CXCL9, GCLC, UROD, NF1, FHIT, CRAT, KDR, HSP90B1, MIB1, HDAC1, ABCG5, CABIN1, SAA1, CCL20, GJB1, HPRT1,
SULT1A4, MUC2, EIF4EBP1, HTR1A, FBLL1, KISS1, CCR6, BHMT, DIO1, CCL13, CYP11A1, IGHV3-30, TSLP, SCP2, CXCL13, RBP1, HLA-DRB1, FAH, IGFBP5, BCR, GATA4, CXCR5, MBTPS1, BTC, CBS,
FBL, CD7, UCP1, GATA3, MMP14, FADS1, LIPE, UGT2B10, LGALS4, NOS2, DPAGT1, CTSC, F9, SLC6A7, PCSK9, LDHC, CELA1, LYVE1, OAT, MSH2, TST, GLS, CS, LGALS1, AKR1A1,
SHH, IFNB1, SEBOX, MX1, CTH, GLS2, CDX2, PMEL, NCOR1, SLCO1C1, CD48, TNS1, MAT1A, JAG1, MAPK14, ATIC, RAG1, GSTM1, ABCC1, UGT2B15, TFR2, AKT2, SKP2, STS, EDNRA,
PON1, COASY, HJV, PRDX5, CELA3B, PTTG1, IGF2R, SLC5A8, CPS1, PRKAR1A, REL, SRD5A2, CPB1, GPER1, EEF2, NME1-NME2, H2AC18, H2AC19, H2AC20, CCR2, SDHD, LOX, TPM3, APOA2, NAT1,
DRD2, UGT2B11, CLU, KEAP1, IL7, MARS1, CCL5, CYP2A13, FGF7, ANXA2, GLI1, CHEK2, NELFCD, PROS1, MMP11, MIF, SLC26A4, CASP7, GNMT, POU1F1, MSH6, GNA11, SERPINB6, CD27, SLCO4A1,
CEBPB, HMGA2, GSK3B, IRF7, HBEGF, IL7R, NGFR, ADIPOR2, GPT, LAMP3, RELB, EPO, FOXP2, RARS1, AICDA, PIWIL1, TGFB2, ABCG8, CA9, GNA15, HESX1, APRT, TCF7L2, CTRL, SELE,
ATF4, REG3A, F7, MUC5B, UCN, DLL1, CA2, SCG5, ADIPOR1, CLPS, ID1, IL18, NSF, C3, AKR1C1, ALDH1A1, LTBR, PXN, RELA, IRF1, FSHB, OCLN, TRPC6, HSD3B2, PEBP1,
RIGI, YBX1, SHMT1, CD82, DHRS9, ERCC1, TNFRSF1B, GRPR, FSCN3, ITGA4, CNTN5, GBA1, IL1RN, PRKN, EIF4E, CDK6, PAM, ANXA1, PEMT, ALAS2, FER, TAP1, SMAD7, SDC1, ERVW-1,
TUBA1A, CHAT, CHRFAM7A, LHX3, TNC, PSCA, AKR1C3, MSMB, DBI, ADH1B, BSG, GADD45A, EIF3A, HMGA1, BMP4, CCND3, BMP6, PDGFB, MGP, CISH, TNFSF13B, ME1, FDFT1, NANOG, PTGER4,
FSCN2, S100A4, ME3, MGAT4C, IL17A, UGT2B17, PGRMC1, CGA, MAPT, SAG, PIDD1, ME2, ETV4, FADD, ETS1, ADH4, KLF10, HSPA8, AMBP, CRHR2, PRKDC, LAMP1, PRNP, ADRB2, THBS1,
MAT2A, F5, GNRH2, OGDH, TBX1, IRF3, TJP1, CD46, CCL22, CRY2, GJB6, SERPINB3, P4HB, AKR1C4, CLDN1, PRSS3, SELP, HSD17B1, AHSG, EIF2S1, DIO3, CD58, CLDN7, HPSE, GFER,
PTGDS, SEPSECS, CD163, CXCL1, CREBBP, TAS1R3, CYP27A1, MMP3, PCSK1, FGFR4, ZP3, LHB, ZEB1, TYRO3, GCKR, LDHB, USF1, MMP13, TOP2A, DICER1, CPA6, PNP, ITGAL, CALB2, COL18A1,
SEM1, CD9, DGAT1, DNASE1, CHKA, LMNA, PLIN2, IFI30, FOXE1, MCM8, PRLH, RBP4, PCSK2, AMD1, SOX2, SERPINA4, THPO, LGALS7, LAD1, MT2A, NIT1, GPI, STAT6, MUC6, ARG1,
DIABLO, PLEK, TGFBR1, MTA1, SQLE, NAT2, PIK3C2A, FRY, CR1, TFF1, ACO2, ISL1, PPARGC1A, TKT, GPX3, CYP20A1, AIFM1, CHEK1, CLEC4M, MFGE8, LTA, AHCY, TRPC3, PCK1, MAPK9,
CCL17, ANPEP, CYP27B1, MECOM, MADCAM1, SOCS2, H4C13, PGK1, H4C3, H4C2, H4C1, H4C6, H4C5, H4C4, H4C12, H4C11, H4C9, H4C8, H4C16, H4C15, H4C14, MMD, IRF4, EDA, ERAS,
NAMPT, SLC30A8, TBX21, CDC25A, SYK, MAP2, UGP2, BMI1, THBD, ASL, GSTT1, TRIM37, GP2, AIP, HPN, ANKRD11, CD22, IRF6, GSTT4, TGFB3, RUNX3, TRHR, SMPD1, AGTR1, CYLD,
BARD1, MTHFR, NES, M6PR, RNASE1, ERN1, CGB8, FGF4, TICAM2, CANX, TTPA, ADH5, STRA8, CDC25C, CEBPD, STX1A, PALB2, TCF7, CDC73, TIMP3, NCOA2, MMP10, PAX2, PPARD, NOTCH2,
SLC22A1, MAGEA1, CGB3, TLR1, OSM, GDNF, FYN, ARNT, PLK1, SUOX, ACKR1, MAGEC1, GFAP, LATS1, SHMT2, SLC10A2, CD207, FFAR1, SLC18A2, EZR, MAP4, RAB3A, DLK1, NOTCH2NLA, PTPRN,
CCNE1, MB, HMGCS2, RARA, SFN, CD33, MC3R, SLCO2B1, CD55, APOLD1, CGB5, S100A9, STC1, PTF1A, RAF1, FGF19, SSTR3, APCS, MTR, ALDH3A2, MIR221, SCTR, HAL, ATF6, BIRC3,
FOXN1, CGB7, CD8B, IL3, CCR1, ID2, PSMC6, MAGEA4, CSNK2B, PAK1, GC, DGAT2, CD59, GLO1, MGMT, PTGS1, JAK1, EREG, KLK1, RARB, HLA-E, NPC1, PHB1, CD1B, CLDN4,
RHO, GDA, PNOC, CEACAM1, BTG2, SIRPA, MUC4, TFPI, IFNG, SLC6A4, PCTP, SDHC, ADH1A, HRH2, GDF15, VCL, ATP8B1, MCM7, AMY2A, NLE1, H6PD, BIRC2, LARS1, NKX2-2, PDGFRB,
FMO3, SAA2, FLT4, MEA1, SDC2, MVK, KLRK1, PTS, PRRC2A, NOTCH4, TGM2, AMHR2, DNM2, DHDH, JUND, ARG2, COL1A2, DDX21, SSTR4, YY1, CTCF, MPIG6B, GPT2, UCP3, CYP3A7,
CHRNA4, MMUT, EEF1A1, ADRA1D, CDIPT, IL6R, RALA, HSPA5, PCK2, PAX5, RDH11, TLR5, CEACAM6, VGF, KLKB1, AKR1C2, KYNU, ACD, S100P, ERCC2, EPHA2, SOCS1, DAZL, CDKN1C, NDUFAB1,
ALPI, VIPR1, LHX4, MIXL1, NRP1, LCN2, CSF1R, HRH1, HSF1, G6PC2, ALDH1B1, GAD1, KLF6, HSD17B3, CA3, ZBTB16, MME, ANK1, GSN, TLR8, IL23A, TBP, DAO, ENGASE, HHEX,
PLTP, CHST14, CYP2C18, ANGPT2, CTSH, STAB2, HMBS, ETV1, TMPRSS15, APAF1, MSLN, ASRGL1, TWIST1, CBL, ID3, PAX6, ADK, HEATR6, SLC40A1, REG1A, CALB1, HMGCS1, WNT5A, ILK, NR2F2,
ESRRA, PRKCSH, SYT1, TNFRSF10B, LPIN1, NMB, FGD1, KL, XRCC1, FOSL1, PER3, PAPSS1, SIRT3, HCRTR1, CDSN, CAST, PLCG1, GPBAR1, NR4A1, IARS1, ADRA1A, LDHAL6A, MYB, GJB2, DBT,
GRB7, AP1AR, USF2, CLEC10A, TACR1, NR1H2, CNOT2, IDE, RARRES2, FTO, FKBP5, EHHADH, PGD, TXNL4B, SOX17, EPOR, HAND2, CTTN, IFNA17, ATF3, FGF23, GATA6, RAB3D, SUCLG2, ENPP2,
TXNRD1, STXBP1, HSD17B2, SULT1A3, SERPINA5, OGG1, HK2, BDH1, SLC25A13, LIG3, SLC11A2, OGT, ELAVL1, MAF, CYP4F2, XRCC6, CCL25, ENO1, GIPR, HOXB13, AURKA, SPARC, DNMT3A, CFH, MLX,
ADGRL1, HLA-G, YME1L1, TGM4, RNASEL, CDO1, PLIN1, AVPR1B, TSC2, LIF, WWOX, SLC5A7, CSK, MAPK1, AMFR, TFAM, ALOX5, LY96, CYP4A11, PDCD1LG2, OPN4, CYP8B1, NME3, GALP, BMP7,
NME4, NPC1L1, TNFSF4, SDF4, SNAP23, B4GALT5, CLEC2B, ATG5, SOS1, AURKB, TFAP2A, PROK2, TXNIP, TNFRSF11B, ADAM17, UGDH, PRDX1, CADM1, TNFRSF18, CXADR, NTRK1, ONECUT1, RAC2, NOD2, LIPC,
IFNA21, CASP2, SERPINB8, HDAC3, HADHA, CLEC3A, CYP51A1, FGF10, ITGB1, MOG, ST6GAL1, GLI2, FLNA, TCF3, PHYH, DES, CYP26A1, ATG7, RAD51C, ACAT1, GPX2, OPTN, UTS2, CLDN3, CASD1,
SFRP1, AXL, CXCL2, TMPRSS6, MLN, ALDOB, SERPINF2, NDUFA5, FDPS, PRKAR2B, PDGFRA, ITGA6, IL15, GCLM, NDRG1, TMEM11, MBL2, TSPY1, TPM1, MSN, MGST1, HAS2, PTK7, TNFSF9, UGCG,
PLA2G2A, ITGB3, LBP, MTDH, IYD, HLA-DQB1, PKN1, MIR222, DHCR7, SPA17, TIA1, ZP4, MDK, SMO, RNH1, CD70, CFD, PDE5A, BMP2, CX3CR1, WNT3A, TGM1, CYP2R1, FABP3, ANGPTL4,
CTSA, CES2, CYGB, DIRAS3, CSTB, KLF4, ITGA5, GNAQ, CST3, FOSB, EDNRB, CFLAR, NPPC, CLTC, PTGES, TK1, FABP6, CXCL14, PCCA, GART, AQP8, GNPAT, MAFA, PPIF, FOXO3,
TRPV1, HDAC2, SPTA1, PI3, ALLC, NUCLEOLIN, TFF3, ACVR2A, AKR1B10, SOX3, PNPLA2, C5AR1, BAAT, HNMT, CXCR2, PTER, PFKFB2, H1-6, ANGPT1, TSPY3, THOP1, HNRNPC, TSPY10, PPA1, FUT2,
PTPN22, ACTA1, PGLS, SPHK1, RBP3, KCNQ1, STAT4, ACVR1B, TIPARP, P2RY2, PITX2, LIG4, CHRM3, NLRP3, IL5, SMPD2, CXCL11, SPAM1, CDA, GGH, UCN3, TES, CBARP, PRM1, WARS1,
PIGR, MYCN, ACAA1, SCGB2A2, GOLPH3, GATA2, PKD1, DCK, CSAD, ACMSD, CSN3, PDCD4, HLA-DMA, PDLIM7, SPAG9, HBB, INSIG1, MRPS7, ADRA1B, S1PR1, PRDX6, MAP2K4, SCAP, IFNAR2, SALL4,
CD247, DUOX2, FABP4, ASNS, SLC25A17, IL1R1, AGL, SYCN, ACR, CTCFL, JAK3, CDC25B, CTAG2, H2BC7, H2BC4, WFS1, FCGR1A, ARF3, UPP1, IDH1, H2BC1, PPIA, IKBKB, CYP24A1, ELOVL6,
PREP, CTNND1, RDX, SHC4, LIG1, C1QBP, NPY1R, ITGB2, TP63, POU5F1, PCSK6, NOG, VAMP2, MCM2, SRD5A1, NOTCH3, DAXX, APOD, CASP6, PPP1CA, HLA-DQB3, SMARCA4, PPP1R12A, BAG1, PHB2

Set: endocrine gland
Any of various glands producing hormonal secretions that pass directly into the bloodstream. The endocrine glands include the thyroid, parathyroids, anterior and posterior pituitary, pancreas, adrenals, pineal, and gonads. (BRENDA Tissue and Enzyme Source Ontology, BTO_0001488)
